Set: filamin binding
Species: Homo sapiens
Database: Harmonizome dataset GO Molecular Function Annotations 2025
Description: Interacting selectively and non-covalently with a filamin, any member of a family of high molecular mass cytoskeletal proteins that crosslink actin filaments to form networks and stress fibers. Filamins contain an amino-terminal alpha-actinin-like actin binding domain, which is followed by a rod-domain composed of 4 to 24 100-residue repetitive segments including a carboxy-terminal dimerization domain. (Gene Ontology, GO_0031005)
Link: http://amigo.geneontology.org/amigo/term/GO:0031005
Set type: molecular function
Association: gene-molecular function associations from curated gene annotations
Measurement: association by literature curation

Genes (11):
CEACAM1 CRMP1 DPYSL3 DPYSL4 FBLIM1 MICALL2 NEBL RFLNA RFLNB SYNPO2 TMEM67
